Organism: Mus musculus (genes given as human orthologs)
Source: Harmonizome dataset MPO Gene-Phenotype Associations
Set type: phenotype
Association: gene-phenotype associations from phenotyping studies of knockout mice
Measurement: association by various assays depending on phenotype

Genes (12):
- ALDH1A2 (aldehyde dehydrogenase 1 family member A2)
- CCM2 (CCM2 scaffold protein)
- ECE1 (endothelin converting enzyme 1)
- EDNRA (endothelin receptor type A)
- FGF8 (fibroblast growth factor 8)
- FOXC2 (forkhead box C2)
- MRTFB (myocardin related transcription factor B)
- NRP1 (neuropilin 1)
- RDH10 (retinol dehydrogenase 10)
- RIPPLY3 (ripply transcriptional repressor 3)
- TBX1 (T-box transcription factor 1)
- VEGFA (vascular endothelial growth factor A)

Gene set: abnormal third pharyngeal arch artery morphology
any structural anomaly of the vessels formed within the third pair of branchial arches in embryogenesis (Mammalian Phenotype Ontology, MP_0006356)
Link: http://www.informatics.jax.org/searches/Phat.cgi?id=MP:0006356
